GO term: positive regulation of muscle hyperplasia
Species: Rattus norvegicus
Database: Gene Ontology annotations
Description: Any process that activates or increases the frequency, rate or extent of muscle hyperplasia.
Identifier: GO:0014739
Parent terms: is a regulation of muscle hyperplasia; is a positive regulation of muscle adaptation
Regulates: positively regulates muscle hyperplasia
Aspect: biological process
Evidence codes: IMP mutant phenotype

Genes annotated directly (1):
- Aif1 (allograft inflammatory factor 1): involved in, IMP PMID:18779232
